vertebral axis musculature
Mus musculus, Alliance of Genome Resources curated wild-type expression

Identifier: EMAPA:17743
Parent terms: part of skeletal musculature
Child terms with annotated genes: axial musculature (265)
Aspect: anatomical structure

Genes expressed here (506):
- 2310045N14Rik: (TS23, RNA in situ) PMID:21267068
- 4921524J17Rik: (TS23, RNA in situ) PMID:21267068
- 6430502G17Rik: (TS23, RNA in situ) PMID:21267068
- A530020G20Rik (RIKEN cDNA A530020G20 gene): (TS23, RNA in situ) PMID:21267068
- Abcb10: (TS21, RNA in situ) PMID:10835348
- Abce1 (ATP-binding cassette, sub-family E member 1): (TS23, RNA in situ) PMID:21267068
- Abcf3: (TS23, RNA in situ) PMID:21267068
- Abr: (TS23, RNA in situ) PMID:21267068
- Acadl: (TS23, RNA in situ) PMID:21267068
- Ache (acetylcholinesterase): (TS23, RNA in situ) PMID:21267068
- Acsl4: (TS23, RNA in situ) PMID:21267068
- Acta2: (TS21, immunohistochemistry) PMID:10208749
- Actc1: (TS22, RNA in situ) PMID:8223280
- Actn3: (TS23, RNA in situ) PMID:21267068
- Adamts14: (TS23, RNA in situ) PMID:21267068
- Adamts16: (TS23, RNA in situ) PMID:21267068
- Adamtsl2: (TS23, RNA in situ) PMID:21267068
- Add3: (TS23, RNA in situ) PMID:21267068
- Afap1l1: (TS23, RNA in situ) PMID:21267068
- Agl: (TS23, RNA in situ) PMID:21267068
- Ahsg: (TS23, RNA in situ) PMID:21267068
- Aimp2: (TS23, RNA in situ) PMID:21267068
- Ak1: (TS23, RNA in situ) PMID:21267068
- Akap11: (TS23, RNA in situ) PMID:21267068
- Aldh1a3: (TS23, RNA in situ) PMID:21267068
- Ampd1: (TS23, RNA in situ) PMID:21267068
- Ankrd1: (TS23, RNA in situ) PMID:21267068
- Anxa9: (TS23, RNA in situ) PMID:21267068
- Apex1: (TS23, RNA in situ) PMID:21267068
- Apobec2: (TS23, RNA in situ) PMID:21267068
- Arhgap39: (TS23, RNA in situ) PMID:21267068
- Arl4a: (TS23, RNA in situ) PMID:21267068
- Armh4: (TS23, RNA in situ) PMID:21267068
- Arpp21: (TS23, RNA in situ) PMID:21267068
- Art1: (TS23, RNA in situ) PMID:21267068
- Asb2: (TS23, RNA in situ) PMID:21267068
- Asb4: (TS23, RNA in situ) PMID:21267068
- Asnsd1: (TS23, RNA in situ) PMID:21267068
- Atp1a2: (TS23, RNA in situ) PMID:21267068
- Atp2a1: (TS23, RNA in situ) PMID:21267068
- Atxn7: (TS23, RNA in situ) PMID:21267068
- Axl: (TS23, RNA in situ) PMID:21267068
- B3galt2: (TS23, RNA in situ) PMID:21267068
- Barx2: (TS23, RNA in situ) PMID:21267068
- BC061237: (TS23, RNA in situ) PMID:21267068
- Bcl7a: (TS23, RNA in situ) PMID:21267068
- Bex1: (TS23, RNA in situ) PMID:21267068
- Bex2: (TS23, RNA in situ) PMID:21267068
- Bglap3: (TS23, RNA in situ) PMID:21267068
- Bin1: (TS23, RNA in situ) PMID:21267068
- Bmi1: (TS23, RNA in situ) PMID:21267068
- Boc: (TS21, RNA in situ) PMID:11891987
- Btbd1 (BTB domain containing 1): (TS23, RNA in situ) PMID:21267068
- Bub1b: (TS23, RNA in situ) PMID:21267068
- C1galt1: (TS23, RNA in situ) PMID:21267068
- C1qtnf3: (TS23, RNA in situ) PMID:21267068
- Ca3: (TS23, RNA in situ) PMID:21267068
- Cacna2d1: (TS23, RNA in situ) PMID:21267068
- Cacnb1 (calcium channel, voltage-dependent, beta 1 subunit): (TS23, RNA in situ) PMID:21267068
- Cacybp: (TS23, RNA in situ) PMID:21267068
- Camk2a: (TS23, RNA in situ) PMID:21267068
- Camk2b: (TS23, RNA in situ) PMID:21267068
- Cand2: (TS23, RNA in situ) PMID:21267068
- Cap2: (TS23, RNA in situ) PMID:21267068
- Card6 (caspase recruitment domain family, member 6): (TS23, RNA in situ) PMID:21267068
- Cav3: (TS23, RNA in situ) PMID:21267068
- Ccl7: (TS23, RNA in situ) PMID:21267068
- Ccz1: (TS23, RNA in situ) PMID:21267068
- Cd164: (TS23, RNA in situ) PMID:21267068
- Cd2: (TS23, RNA in situ) PMID:21267068
- Cd34: (TS23, RNA in situ) PMID:21267068
- Cd82: (TS23, RNA in situ) PMID:21267068
- Cdc42 (cell division cycle 42): (TS23, RNA in situ) PMID:21267068
- Cdh1: (TS23, RNA in situ) PMID:21267068
- Cetn3: (TS23, RNA in situ) PMID:21267068
- Chchd2: (TS23, RNA in situ) PMID:21267068
- Chrna1: (TS23, RNA in situ) PMID:21267068
- Chrnb1: (TS23, RNA in situ) PMID:21267068
- Chrnd: (TS23, RNA in situ) PMID:21267068
- Ckb: (TS23, RNA in situ) PMID:21267068
- Ckm: (TS23, RNA in situ) PMID:21267068
- Clec7a: (TS23, RNA in situ) PMID:21267068
- Cnmd: (TS23, RNA in situ) PMID:21267068
- Cnn3: (TS23, RNA in situ) PMID:21267068
- Col14a1 (collagen, type XIV, alpha 1): (TS23, RNA in situ) PMID:21267068
- Col1a2: (TS23, RNA in situ) PMID:21267068
- Col26a1 (collagen, type XXVI, alpha 1): (TS23, RNA in situ) PMID:21267068
- Col2a1 (collagen, type II, alpha 1): (TS25, RNA in situ) PMID:8405667
- Cox6a2: (TS23, RNA in situ) PMID:21267068
- Coxfa4: (TS23, RNA in situ) PMID:21267068
- Crabp2: (TS23, RNA in situ) PMID:21267068; (TS21, RNA in situ) PMID:1333403
- Cryab: (TS23, RNA in situ) PMID:21267068
- Cse1l: (TS23, RNA in situ) PMID:21267068
- Csnk1a1: (TS23, RNA in situ) PMID:21267068
- Csnk2a1 (casein kinase 2, alpha 1 polypeptide): (TS23, RNA in situ) PMID:21267068
- Csnk2a2: (TS23, RNA in situ) PMID:21267068
- Csrp3: (TS23, RNA in situ) PMID:21267068
- Ctnnb1: (TS23, RNA in situ) PMID:21267068
- Ctnnbip1: (TS23, RNA in situ) PMID:21267068
- Ctnnd1: (TS23, RNA in situ) PMID:21267068
- Cux1: (TS23, western) PMID:1363085; (TS23, immunohistochemistry) PMID:1363085
- Cxxc4: (TS23, RNA in situ) PMID:21267068
- Cyp3a11 (cytochrome P450, family 3, subfamily a, polypeptide 11): (TS23, RNA in situ) PMID:21267068
- Dbx1: (TS23, RNA in situ) PMID:21267068
- Dctpp1: (TS23, RNA in situ) PMID:21267068
- Dcx: (TS23, RNA in situ) PMID:21267068
- Des: (TS23, RNA in situ) PMID:21267068
- Dkk4: (TS23, RNA in situ) PMID:21267068
- Dll1: (TS23, RNA in situ) PMID:21267068
- Dner: (TS23, RNA in situ) PMID:21267068
- Dpyd: (TS23, RNA in situ) PMID:21267068
- Dstn: (TS23, RNA in situ) PMID:21267068
- Dusp6 (dual specificity phosphatase 6): (TS23, RNA in situ) PMID:21267068
- Dync1i1: (TS23, RNA in situ) PMID:21267068
- Dzip1: (TS23, RNA in situ) PMID:21267068
- Ednrb: (TS23, RNA in situ) PMID:21267068
- Ehbp1l1: (TS23, RNA in situ) PMID:21267068
- Eif2s3x: (TS23, RNA in situ) PMID:21267068
- Eif4ebp1: (TS23, RNA in situ) PMID:21267068
- Eloc: (TS23, RNA in situ) PMID:21267068
- Eno3: (TS23, RNA in situ) PMID:21267068
- Epas1: (TS23, RNA in situ) PMID:21267068
- Epb41l1: (TS23, RNA in situ) PMID:21267068
- Erbb2 (erb-b2 receptor tyrosine kinase 2): (TS23, RNA in situ) PMID:21267068
- Erbb3 (erb-b2 receptor tyrosine kinase 3): (TS26, RNA in situ) PMID:9342050; (TS23, RNA in situ) PMID:21267068
- Exo1: (TS23, RNA in situ) PMID:21267068
- Exoc3l: (TS23, RNA in situ) PMID:21267068
- Fabp4: (TS23, RNA in situ) PMID:21267068
- Fam110d: (TS23, RNA in situ) PMID:21267068
- Fap: (TS23, RNA in situ) PMID:21267068
- Fastkd5: (TS23, RNA in situ) PMID:21267068
- Fbxl22: (TS23, RNA in situ) PMID:21267068
- Fdps: (TS23, RNA in situ) PMID:21267068
- Fgf6: (TS21, RNA in situ) PMID:8223280; (TS22, RNA in situ) PMID:8223280
- Fgfr4: (TS23, RNA in situ) PMID:21267068; (TS22, RNA in situ) PMID:8223280
- Fgfrl1: (TS23, RNA in situ) PMID:21267068
- Fhl1: (TS22, RNA in situ) PMID:10906474; (TS23, RNA in situ) PMID:21267068
- Flnc (filamin C, gamma): (TS23, RNA in situ) PMID:21267068
- Fn1: (TS22, immunohistochemistry) PMID:15739233
- Frem2: (TS23, RNA in situ) PMID:21267068
- Fscn1: (TS24, RNA in situ) PMID:15465486
- Fst (follistatin): (TS23, RNA in situ) PMID:21267068; (TS21, RNA in situ) PMID:7821227
- Fzd1: (TS23, RNA in situ) PMID:21267068
- Fzd2: (TS23, RNA in situ) PMID:21267068
- Fzd4: (TS23, RNA in situ) PMID:21267068
- Gabrd: (TS23, RNA in situ) PMID:21267068
- Garem1: (TS23, RNA in situ) PMID:21267068
- Gas6: (TS23, RNA in situ) PMID:21267068
- Gatm: (TS23, RNA in situ) PMID:21267068
- Gbp10: (TS23, RNA in situ) PMID:21267068
- Gbp6: (TS23, RNA in situ) PMID:21267068
- Gcnt1: (TS23, RNA in situ) PMID:21267068
- Get3: (TS23, RNA in situ) PMID:21267068
- Gfod2: (TS23, RNA in situ) PMID:21267068
- Gfra1: (TS23, RNA in situ) PMID:21267068
- Gfy (golgi-associated olfactory signaling regulator): (TS23, RNA in situ) PMID:21267068
- Gja5: (TS23, RNA in situ) PMID:21267068
- Gjd4: (TS23, RNA in situ) PMID:21267068
- Glipr2: (TS23, RNA in situ) PMID:21267068
- Gng10 (guanine nucleotide binding protein (G protein), gamma 10): (TS23, RNA in situ) PMID:21267068
- Gnl3: (TS23, RNA in situ) PMID:21267068
- Got1: (TS23, RNA in situ) PMID:21267068
- Gpc1: (TS23, RNA in situ) PMID:21267068
- Gpc4: (TS23, RNA in situ) PMID:21267068
- Gpr37: (TS23, RNA in situ) PMID:21267068
- Gpt2: (TS23, RNA in situ) PMID:21267068
- Gpx7: (TS23, RNA in situ) PMID:21267068
- Grb10: (TS23, RNA in situ) PMID:21267068
- Gsk3b: (TS23, RNA in situ) PMID:21267068
- Gys1: (TS23, RNA in situ) PMID:21267068
- H2-T10: (TS23, RNA in situ) PMID:21267068
- H2-T22: (TS23, RNA in situ) PMID:21267068
- H2ac19 (H2A clustered histone 19): (TS23, RNA in situ) PMID:21267068
- Hacd1: (TS21, RNA in situ) PMID:10644438
- Hbp1: (TS23, RNA in situ) PMID:21267068
- Hdc: (TS23, RNA in situ) PMID:21267068
- Hes6: (TS23, RNA in situ) PMID:21267068
- Hipk3: (TS23, RNA in situ) PMID:21267068
- Hmga1: (TS23, RNA in situ) PMID:21267068
- Hmga1b: (TS23, RNA in situ) PMID:21267068
- Hmgb2: (TS23, RNA in situ) PMID:21267068
- Hoxa2: (TS23, RNA in situ) PMID:21267068
- Hs6st1: (TS23, RNA in situ) PMID:21267068
- Hspa4l: (TS23, RNA in situ) PMID:21267068
- Hspb2: (TS23, RNA in situ) PMID:21267068
- Hspb3: (TS23, RNA in situ) PMID:21267068
- Iars1: (TS23, RNA in situ) PMID:21267068
- Ier5l: (TS23, RNA in situ) PMID:21267068
- Iffo1: (TS23, RNA in situ) PMID:21267068
- Ifit2: (TS23, RNA in situ) PMID:21267068
- Igdcc4: (TS23, RNA in situ) PMID:21267068
- Igf2 (insulin-like growth factor 2): (TS22, immunohistochemistry) PMID:1964408; (TS23, RNA in situ) PMID:21267068
- Igf2os: (TS23, RNA in situ) PMID:21267068
- Igfbp5 (insulin-like growth factor binding protein 5): (TS23, RNA in situ) PMID:21267068
- Il11ra1: (TS23, RNA in situ) PMID:21267068
- Inhba: (TS21, RNA in situ) PMID:7821227
- Inpp4b: (TS23, RNA in situ) PMID:21267068
- Inppl1: (TS23, RNA in situ) PMID:21267068
- Invs: (TS23, RNA in situ) PMID:21267068
- Iqgap2: (TS23, RNA in situ) PMID:21267068
- Islr: (TS23, RNA in situ) PMID:21267068
- Itga4: (TS21, immunohistochemistry) PMID:7526952
- Itga6: (TS21, immunohistochemistry) PMID:15739233
- Itga7: (TS21, immunohistochemistry) PMID:15739233; (TS23, RNA in situ) PMID:21267068
- Itgb1bp2: (TS23, RNA in situ) PMID:21267068
- Itgb6: (TS23, RNA in situ) PMID:21267068
- Jam3: (TS23, RNA in situ) PMID:21267068
- Jcad: (TS23, RNA in situ) PMID:21267068
- Kcna5: (TS23, RNA in situ) PMID:21267068
- Kcne5: (TS23, RNA in situ) PMID:21267068
- Kif1b: (TS23, RNA in situ) PMID:21267068
- Kif2c: (TS23, RNA in situ) PMID:21267068
- Klf4: (TS23, RNA in situ) PMID:21267068
- Klhl13: (TS23, RNA in situ) PMID:21267068
- Klhl31: (TS23, RNA in situ) PMID:21267068
- Klhl40: (TS23, RNA in situ) PMID:21267068
- Kpna1: (TS23, RNA in situ) PMID:21267068
- Kremen1: (TS23, RNA in situ) PMID:21267068
- Krtap13-20: (TS23, RNA in situ) PMID:21267068
- Lamp5: (TS23, RNA in situ) PMID:21267068
- Larp4b: (TS23, RNA in situ) PMID:21267068
- Ldb1: (TS23, RNA in situ) PMID:21267068
- Lgals1: (TS23, RNA in situ) PMID:21267068
- Lgi1: (TS23, RNA in situ) PMID:21267068
- Lims1 (LIM and senescent cell antigen-like domains 1): (TS23, RNA in situ) PMID:21267068
- Lmcd1 (LIM and cysteine-rich domains 1): (TS23, RNA in situ) PMID:21267068
- Lmnb1 (lamin B1): (TS23, RNA in situ) PMID:21267068
- Lmod2 (leiomodin 2 (cardiac)): (TS23, RNA in situ) PMID:21267068
- Lmod3: (TS23, RNA in situ) PMID:21267068
- Lpar4: (TS23, RNA in situ) PMID:21267068
- Lrp5: (TS23, RNA in situ) PMID:21267068
- Lrrn1: (TS23, RNA in situ) PMID:21267068
- Lum: (TS23, RNA in situ) PMID:21267068
- Ly6e: (TS23, RNA in situ) PMID:21267068
- Macf1: (TS23, RNA in situ) PMID:21267068
- Maged1: (TS23, RNA in situ) PMID:21267068
- Magel2: (TS22, RNA in situ) PMID:27436578; (TS23, RNA in situ) PMID:21267068
- Mamld1: (TS23, RNA in situ) PMID:21267068
- Map4: (TS21, RNA in situ) PMID:8631255
- Mcm2: (TS23, RNA in situ) PMID:21267068
- Mcm5: (TS23, RNA in situ) PMID:21267068
- Mcu: (TS23, RNA in situ) PMID:21267068
- Med14: (TS23, RNA in situ) PMID:21267068
- Mef2c: (TS23, RNA in situ) PMID:21267068
- Melk (maternal embryonic leucine zipper kinase): (TS23, RNA in situ) PMID:21267068
- Meox2: (TS23, RNA in situ) PMID:21267068
- Met: (TS21, RNA in situ) PMID:8408200
- Mettl8: (TS23, RNA in situ) PMID:21267068
- Mfap5: (TS23, RNA in situ) PMID:21267068
- Mir133a-1: (TS23, RNA in situ) PMID:21267068
- Mir133a-2: (TS23, RNA in situ) PMID:21267068
- Mir133b: (TS23, RNA in situ) PMID:21267068
- Mir194-1: (TS23, RNA in situ) PMID:21267068
- Mir194-2: (TS23, RNA in situ) PMID:21267068
- Mirg: (TS23, RNA in situ) PMID:21267068
- Mmd: (TS23, RNA in situ) PMID:21267068
- Morc1: (TS23, RNA in situ) PMID:21267068
- Mospd1: (TS23, RNA in situ) PMID:21267068
- Mphosph10: (TS23, RNA in situ) PMID:21267068
- Mpp3: (TS23, RNA in situ) PMID:21267068
- Msn: (TS23, RNA in situ) PMID:21267068
- Mstn: (TS23, RNA in situ) PMID:21267068
- Msto1: (TS23, RNA in situ) PMID:21267068
- Mtcl1 (microtubule crosslinking factor 1): (TS23, RNA in situ) PMID:21267068
- Mtss2: (TS23, RNA in situ) PMID:21267068
- Musk: (TS23, RNA in situ) PMID:21267068
- Mustn1: (TS23, RNA in situ) PMID:21267068
- Mybpc1: (TS23, RNA in situ) PMID:21267068
- Mybph: (TS23, RNA in situ) PMID:21267068
- Myef2: (TS23, RNA in situ) PMID:21267068
- Myf5: (TS23, RNA in situ) PMID:21267068
- Myh10: (TS23, RNA in situ) PMID:21267068
- Myh3: (TS23, RNA in situ) PMID:21267068
- Myh4: (TS23, RNA in situ) PMID:21267068
- Myh6: (TS23, RNA in situ) PMID:21267068
- Myh7b: (TS23, RNA in situ) PMID:21267068
- Myl1: (TS23, RNA in situ) PMID:21267068
- Myl3 (myosin, light polypeptide 3): (TS23, RNA in situ) PMID:21267068
- Myl4: (TS23, RNA in situ) PMID:21267068
- Myl6b: (TS23, RNA in situ) PMID:21267068
- Mylpf: (TS23, RNA in situ) PMID:21267068
- Mymx: (TS23, RNA in situ) PMID:21267068
- Myo18a: (TS23, RNA in situ) PMID:21267068
- Myod1: (TS21, RNA in situ) PMID:8162858; (TS23, RNA in situ) PMID:21267068
- Myom2: (TS23, RNA in situ) PMID:21267068
- Myot: (TS23, RNA in situ) PMID:21267068
- Myoz1: (TS23, RNA in situ) PMID:21267068
- Myoz2: (TS23, RNA in situ) PMID:21267068
- Mypn: (TS23, RNA in situ) PMID:21267068
- Naaladl2 (N-acetylated alpha-linked acidic dipeptidase-like 2): (TS23, RNA in situ) PMID:21267068
- Nat10: (TS23, RNA in situ) PMID:21267068
- Nav2: (TS23, RNA in situ) PMID:21267068
- Ncam1: (TS23, RNA in situ) PMID:21267068
- Ncoa1: (TS23, RNA in situ) PMID:21267068
- Nde1: (TS23, RNA in situ) PMID:21267068
- Ndufs1: (TS23, RNA in situ) PMID:21267068
- Nectin3: (TS23, RNA in situ) PMID:21267068
- Nedd4: (TS23, RNA in situ) PMID:21267068
- Nedd4l: (TS23, RNA in situ) PMID:21267068
- Nefl: (TS23, RNA in situ) PMID:21267068
- Nes: (TS23, RNA in situ) PMID:21267068
- Nexn: (TS23, RNA in situ) PMID:21267068
- Ngfr: (TS23, RNA in situ) PMID:21267068
- Nid1: (TS23, RNA in situ) PMID:21267068
- Ninj1: (TS23, RNA in situ) PMID:21267068
- Nkd1: (TS23, RNA in situ) PMID:21267068
- Nnat: (TS23, RNA in situ) PMID:21267068
- Nnt: (TS23, RNA in situ) PMID:21267068
- Nop2 (NOP2 nucleolar protein): (TS23, RNA in situ) PMID:21267068
- Notch2: (TS23, RNA in situ) PMID:21267068
- Npnt: (TS23, RNA in situ) PMID:21267068
- Nrg1: (TS26, RNA in situ) PMID:9342050
- Nrk: (TS23, RNA in situ) PMID:21267068
- Nxn: (TS23, RNA in situ) PMID:21267068
- Obscn: (TS23, RNA in situ) PMID:21267068
- Ogn: (TS23, RNA in situ) PMID:21267068
- Olfm1: (TS23, RNA in situ) PMID:21267068
- P2rx4: (TS23, RNA in situ) PMID:21267068
- P2ry6: (TS21, immunohistochemistry) PMID:21413988
- Pabpc6: (TS23, RNA in situ) PMID:21267068
- Pacs2: (TS23, RNA in situ) PMID:21267068
- Pamr1: (TS23, RNA in situ) PMID:21267068
- Parm1: (TS23, RNA in situ) PMID:21267068
- Parp8 (poly (ADP-ribose) polymerase family, member 8): (TS23, RNA in situ) PMID:21267068
- Pax7: (TS23, RNA in situ) PMID:21267068
- Pbk: (TS23, RNA in situ) PMID:21267068
- Pcdh9: (TS23, RNA in situ) PMID:21267068
- Pcdhga9: (TS23, RNA in situ) PMID:21267068
- Pdgfa: (TS23, RNA in situ) PMID:21267068
- Pdgfc: (TS23, RNA in situ) PMID:21267068
- Pdlim4: (TS23, RNA in situ) PMID:21267068
- Pepd (peptidase D): (TS23, RNA in situ) PMID:21267068
- Pfkl: (TS23, RNA in situ) PMID:21267068
- Pgam2: (TS23, RNA in situ) PMID:21267068
- Pgk1: (TS23, RNA in situ) PMID:21267068
- Phactr2: (TS23, RNA in situ) PMID:21267068
- Phf6: (TS23, RNA in situ) PMID:21267068
- Phlda1: (TS23, RNA in situ) PMID:21267068
- Pi4kb: (TS23, RNA in situ) PMID:21267068
- Pif1: (TS23, RNA in situ) PMID:21267068
- Pimreg: (TS23, RNA in situ) PMID:21267068
- Pip4k2a: (TS23, RNA in situ) PMID:21267068
- Pitx2: (TS21, knock-in reporter) PMID:17166778
- Pkhd1: (TS23, RNA in situ) PMID:21267068
- Pkia: (TS23, RNA in situ) PMID:21267068
- Pkig: (TS23, RNA in situ) PMID:21267068
- Plagl1: (TS21, RT-PCR) PMID:10936046
- Plekha7: (TS23, RNA in situ) PMID:21267068
- Plp1: (TS21, immunohistochemistry) PMID:15139298
- Pnma8b: (TS23, RNA in situ) PMID:21267068
- Pole2: (TS23, RNA in situ) PMID:21267068
- Popdc2: (TS23, RNA in situ) PMID:21267068
- Pou6f1: (TS23, RNA in situ) PMID:21267068
- Ppfia4: (TS23, RNA in situ) PMID:21267068
- Ppil1: (TS23, RNA in situ) PMID:21267068
- Ppm1f: (TS23, RNA in situ) PMID:21267068
- Ppm1l: (TS23, RNA in situ) PMID:21267068
- Ppp1r16b: (TS23, RNA in situ) PMID:21267068
- Ppp2r3a: (TS23, RNA in situ) PMID:21267068
- Prepl: (TS23, RNA in situ) PMID:21267068
- Prkaca: (TS22, RNA in situ) PMID:8794865; (TS21, RNA in situ) PMID:8794865; 1 more
- Prmt1: (TS23, RNA in situ) PMID:21267068
- Prr32: (TS23, RNA in situ) PMID:21267068
- Prune2: (TS23, RNA in situ) PMID:21267068
- Psma1: (TS23, RNA in situ) PMID:21267068
- Psmd12 (proteasome (prosome, macropain) 26S subunit, non-ATPase, 12): (TS23, RNA in situ) PMID:21267068
- Ptgis: (TS23, RNA in situ) PMID:21267068
- Ptprm (protein tyrosine phosphatase receptor type M): (TS23, RNA in situ) PMID:21267068
- Pus3: (TS23, RNA in situ) PMID:21267068
- Pwwp3a: (TS23, RNA in situ) PMID:21267068
- Pwwp3b: (TS23, RNA in situ) PMID:21267068
- Pxn: (TS23, RNA in situ) PMID:21267068
- Qki: (TS23, RNA in situ) PMID:21267068
- Ralgps2: (TS23, RNA in situ) PMID:21267068
- Rapsn: (TS23, RNA in situ) PMID:21267068
- Rasip1: (TS23, RNA in situ) PMID:21267068
- Rb1: (TS23, RNA in situ) PMID:21267068
- Rbm20: (TS23, RNA in situ) PMID:21267068
- Rcn1: (TS23, RNA in situ) PMID:21267068
- Reep1: (TS23, RNA in situ) PMID:21267068
- Rela: (TS23, RNA in situ) PMID:21267068
- Rgma: (TS23, RNA in situ) PMID:21267068
- Rgs16: (TS23, RNA in situ) PMID:21267068
- Rhobtb3: (TS23, RNA in situ) PMID:21267068
- Rhoj: (TS23, RNA in situ) PMID:21267068
- Rhox5: (TS23, RNA in situ) PMID:21267068
- Rilpl1: (TS23, RNA in situ) PMID:21267068
- Rnf217: (TS23, RNA in situ) PMID:21267068
- Rps27l: (TS23, RNA in situ) PMID:21267068
- Rps6kl1: (TS23, RNA in situ) PMID:21267068
- Rrm1: (TS23, RNA in situ) PMID:21267068
- Rtl3: (TS23, RNA in situ) PMID:21267068
- Rtn4: (TS23, RNA in situ) PMID:21267068
- Rxrg: (TS23, RNA in situ) PMID:21267068
- Ryr1: (TS23, RNA in situ) PMID:21267068
- S100a10 (S100 calcium binding protein A10 (calpactin)): (TS23, RNA in situ) PMID:21267068
- Sar1a: (TS23, RNA in situ) PMID:21267068
- Scfd1: (TS23, RNA in situ) PMID:21267068
- Scn3b: (TS23, RNA in situ) PMID:21267068
- Sema3b: (TS23, RNA in situ) PMID:8812066
- Sema6a: (TS21, RNA in situ) PMID:20606624
- Serpinb5: (TS23, RNA in situ) PMID:21267068
- Serpinf1: (TS23, RNA in situ) PMID:21267068
- Sgcb: (TS23, RNA in situ) PMID:21267068
- Sgcg: (TS23, RNA in situ) PMID:21267068
- Sh3bgr: (TS21, RNA in situ) PMID:10640719
- Shroom3: (TS23, RNA in situ) PMID:21267068
- Sik1: (TS23, RNA in situ) PMID:21267068
- Six1: (TS21, RNA in situ) PMID:7720577; (TS23, RNA in situ) PMID:21267068
- Ska3: (TS23, RNA in situ) PMID:21267068
- Skida1: (TS23, RNA in situ) PMID:21267068
- Slbp: (TS23, RNA in situ) PMID:21267068
- Slc13a1: (TS23, RNA in situ) PMID:21267068
- Slc14a1: (TS23, RNA in situ) PMID:21267068
- Slc16a2: (TS23, RNA in situ) PMID:21267068
- Slc24a3: (TS23, RNA in situ) PMID:21267068
- Slc25a31: (TS23, RNA in situ) PMID:21267068
- Slc29a1: (TS23, RNA in situ) PMID:21267068
- Slc7a5: (TS23, RNA in situ) PMID:21267068
- Sln: (TS23, RNA in situ) PMID:21267068
- Smarcad1 (SNF2 related chromatin remodeling ATPase with DExD box 1): (TS26, RNA in situ) PMID:1489724
- Smpx: (TS23, RNA in situ) PMID:21267068
- Smtn: (TS23, RNA in situ) PMID:21267068
- Snap91: (TS23, RNA in situ) PMID:21267068
- Snx5: (TS23, RNA in situ) PMID:21267068
- Sox8: (TS23, RNA in situ) PMID:21267068
- Spa17: (TS23, RNA in situ) PMID:21267068
- Spats2l: (TS23, RNA in situ) PMID:21267068
- Spg21: (TS23, RNA in situ) PMID:21267068
- Spry4: (TS23, RNA in situ) PMID:21267068
- Srl: (TS23, RNA in situ) PMID:21267068
- Srpk3: (TS23, RNA in situ) PMID:21267068
- Srpx2: (TS23, RNA in situ) PMID:21267068
- Srsf10: (TS23, RNA in situ) PMID:21267068
- Stc1 (stanniocalcin 1): (TS23, RNA in situ) PMID:21267068
- Stc2: (TS23, RNA in situ) PMID:21267068
- Stim1: (TS23, RNA in situ) PMID:21267068
- Stk10: (TS23, RNA in situ) PMID:21267068
- Strap: (TS23, RNA in situ) PMID:21267068
- Strn4: (TS23, RNA in situ) PMID:21267068
- Suclg2: (TS23, RNA in situ) PMID:21267068
- Synpo2l: (TS23, RNA in situ) PMID:21267068
- Syt1: (TS23, RNA in situ) PMID:21267068
- Syt13: (TS23, RNA in situ) PMID:21267068
- Tars1: (TS23, RNA in situ) PMID:21267068
- Tbc1d8: (TS23, RNA in situ) PMID:21267068
- Tbpl1: (TS23, RNA in situ) PMID:21267068
- Tceal3: (TS23, RNA in situ) PMID:21267068
- Tceal6: (TS23, RNA in situ) PMID:21267068
- Tceal7: (TS23, RNA in situ) PMID:21267068
- Tcf4: (TS23, RNA in situ) PMID:21267068
- Tcf7: (TS23, RNA in situ) PMID:21267068
- Tcf7l1: (TS23, RNA in situ) PMID:21267068
- Tcf7l2: (TS23, RNA in situ) PMID:21267068
- Tead2 (TEA domain family member 2): (TS23, RNA in situ) PMID:21267068
- Tfb2m: (TS23, RNA in situ) PMID:21267068
- Tfip11: (TS23, RNA in situ) PMID:21267068
- Tgfb1i1: (TS24, RNA in situ) PMID:11437454
- Tgif2: (TS23, RNA in situ) PMID:21267068
- Thbs4: (TS23, RNA in situ) PMID:21267068
- Thop1: (TS23, RNA in situ) PMID:21267068
- Tigd4: (TS23, RNA in situ) PMID:21267068
- Timp3: (TS23, RNA in situ) PMID:21267068
- Tjap1: (TS23, RNA in situ) PMID:21267068
- Tln1: (TS23, RNA in situ) PMID:21267068
- Tmem38a: (TS23, RNA in situ) PMID:21267068
- Tmem47 (transmembrane protein 47): (TS23, RNA in situ) PMID:21267068
- Tmem64: (TS23, RNA in situ) PMID:21267068
- Tmem70: (TS23, RNA in situ) PMID:21267068
- Tmod1: (TS23, RNA in situ) PMID:21267068
- Tmod4 (tropomodulin 4): (TS23, RNA in situ) PMID:21267068
- Tmtc2: (TS23, RNA in situ) PMID:21267068
- Tnnc2: (TS23, RNA in situ) PMID:21267068
- Tnni1: (TS23, RNA in situ) PMID:21267068
- Tnnt2: (TS23, RNA in situ) PMID:21267068
- Tnnt3: (TS23, RNA in situ) PMID:21267068
- Tpm1: (TS23, RNA in situ) PMID:21267068
- Tppp3: (TS23, RNA in situ) PMID:21267068
- Traf3ip3: (TS23, RNA in situ) PMID:21267068
- Trav7d-6: (TS23, RNA in situ) PMID:21267068
- Tsnax: (TS23, RNA in situ) PMID:21267068
- Tspan9: (TS23, RNA in situ) PMID:21267068
- Ttn: (TS23, RNA in situ) PMID:21267068
- Txk (TXK tyrosine kinase): (TS23, RNA in situ) PMID:21267068
- Tyms: (TS23, RNA in situ) PMID:21267068
- Ufsp1: (TS23, RNA in situ) PMID:21267068
- Unc45a: (TS23, RNA in situ) PMID:21267068
- Uqcr10 (ubiquinol-cytochrome c reductase, complex III subunit X): (TS23, RNA in situ) PMID:21267068
- Uqcrh: (TS23, RNA in situ) PMID:21267068
- Usp28: (TS23, RNA in situ) PMID:21267068
- Utp11 (UTP11 small subunit processome component): (TS23, RNA in situ) PMID:21267068
- Wfs1 (wolframin ER transmembrane glycoprotein): (TS23, RNA in situ) PMID:21267068
- Wif1 (Wnt inhibitory factor 1): (TS23, RNA in situ) PMID:21267068
- Wnt5b: (TS23, RNA in situ) PMID:21267068
- Wnt6: (TS23, RNA in situ) PMID:21267068
- Wscd1: (TS23, RNA in situ) PMID:21267068
- Wwtr1: (TS23, RNA in situ) PMID:21267068
- Zdbf2: (TS23, RNA in situ) PMID:21267068
- Zeb1: (TS23, RNA in situ) PMID:21267068
- Zfp106 (zinc finger protein 106): (TS23, RNA in situ) PMID:21267068
- Zfp281: (TS23, RNA in situ) PMID:21267068
- Zfp346: (TS23, RNA in situ) PMID:21267068
- Zfp36l1: (TS23, RNA in situ) PMID:21267068
- Zfp422: (TS23, RNA in situ) PMID:21267068
- Zfp568: (TS23, RNA in situ) PMID:21267068
- Zyx: (TS23, RNA in situ) PMID:21267068

Further genes annotated to more specific terms (213):
Adm, Arxes1, Cited1, Slc16a1, Cdh15, Pparg, Immt, Actn2, Tgfb1, Adarb2, Ren1, Hpn, Acaca, Cxcl12, Rnd3, Nxpe2, Atxn3, Mtch2, St6galnac6, Snw1, Ceacam1, Xrcc6, Rai14, Ca13, Chrng,
Prrx1, Gusb, Epha3, Slc5a6, Igf1, Tead4, Agrn, Pmp22, Cdkn1c, Hjv, Smyd5, Cmklr1, Nhp2, Tgfbi, Timm50, Myc, Gja1, Nt5dc2, Txnrd1, Zfp354c, Tnnt1, Lmna, Aco2, Atf5, Prcp,
Rian, Fh1, Proser2, Pygm, Pdgfrl, Adipoq, Pdlim7, Ngly1, Dag1, Mybbp1a, C1qbp, Usp14, Syn1, Amd1, Adamts5, Gap43, Ifrd1, Jade1, Ntn1, Farsb, Mrpl20, Mmgt1, Tmem14c, Slc5a3, Angptl4,
Apln, Cyb5b, Meg3, F3, Mcrip2, Eya2, Mrpl15, Htra1, Syne1, Mef2b, Edar, Rspo2, Bccip, Col15a1, Dmd, Nampt, Rab31, Sv2c, Fgf5, Mtap, Ahr, Adh1, Smtnl1, Timm8b, Pik3r1,
Timcc, Ncapg2, Sun2, Haus4, Arhgap36, Fat3, Smoc1, Cttnbp2nl, Slc25a39, Dnm1, Syn3, Slc35a4, Stat1, Cep164, Echs1, Gstm5, Galnt17, Vegfb, Rrad, Mthfd1, Ints4, Sod2, H1f10, Art5, Lpar2,
Mettl13, Irs4, Aprt, Prox1, Lgals3bp, Adpgk, Uqcrc1, Sdr42e1, Cds1, Lrrc32, Mc1r, Pno1, Dmwd, Ak2, Ccnb2, Gtf2ird1, Acot1, Pik3r2, Utrn, Syp, Psma3, Rcl1, Mettl16, Col6a5, Mgst1,
Gclc, Nbn, Stx1a, Sv2b, Cebpa, Znrd2, Slc26a7, Uck2, Ruvbl2, Ca9, Ivns1abp, Bmp3, Mrps27, Cinp, Scx, Rasl11b, Nefm, Adamtsl5, Phf11d, Lyar, Lifr, Ankrd2, Myh7, Aplp2, Prkd3,
Ribc2, Gcsh, Dnmt3b, Rtl1, Bmp5, Arx, Serpina5, Ldb3, Atp5mg, Ndrg2, Gpd1, Pik3r3, Capn6, Prkar1a, Syn2, Gdnf, Acsl5, Pgd, Baalc, Lama2, Imp4, Tbrg4, Srfbp1, Spdl1, Sv2a,
Sun1, Trim54, Atp6v1b1, Pitrm1, Peg10, Prg4, Ndufa9, Myog, Grb14, Set, Wdr43, Nefh, Zbtb35
